# Pparg (peroxisome proliferator activated receptor gamma) (part 2 of 5)

Organism: Mus musculus
Source: TFLink, small- and large-scale evidence

Targets, continued:
Nbas, Abhd4, Ifi44, Phka2, Cd164, Btnl6, Atp1a4, Pdcd4, Vps54, Esr1, Lim2, Ppwd1, Klk15, Dpep3, Zfp932, Xpnpep2, Slc35d1, Or2t43, Spag5, Tada2b, Rab33a, Mocs1, Dis3l2, B3gnt5, Barx2,
Ric1, Tmf1, Foxred1, Ankrd13c, Pcgf6, Efs, Cimap1a, Gtf2b, Kxd1, Endod1, Cyb561d2, Rnf10, P2ry10, Fxyd4, Rnf103, Garin1a, Synj2bp, Nup50l, Gm12886, Prdm15, Zmpste24, Hhex, Serpinc1, Dnajb13, Prpf38a,
Svbp, Poldip2, Defb28, Neurl2, Ctsa, Plxnd1, Mkrn2, Gm13539, Ferd3l, Scnn1a, Gpr141b, Dpep2, Ybx3, Slc29a4, Spryd3, Ctla2b, Chst9, Gm128, Pgm5, Tmem51, Zbtb49, Ddx20, H2ac20, Or6c6c, Foxj1,
Pdha1, Ncaph, Miox, Hal, Ogg1, Dhh, Decr1, Wfikkn2, Haus7, Ces2g, Ntmt1, Snx16, Scn2a, Mapda, Zfp101, Cct2, Epha5, Cercam, Prg3, Zfr, Dgka, Tcl1b3, Smok2b, Spout1, Adam24,
Hs3st6, Zmym1, Rhobtb2, Slc6a6, Nelfb, Socs4, Strap, Pex11b, Syt3, Pja2, Tmem106a, B430218F22Rik, Il22, Spg21, Klhl24, Nsun3, Trgc2, Fam20c, Krtap6-3, Zfp84, Bicral, Mbd6, Spcs1, Cryz, Cox19,
Naif1, Havcr2, Tnfrsf9, Prl3c1, Slco1a5, Cep72, Lin54, Crtam, Pnck, H2-T24, Adgb, Cbs, Tceal6, Tnr, Sgce, Rgs3, Or6c213, Npm1, Atp11b, Ezh2, Dgcr8, Zfp648, Otogl, Cenpu, Ifi209,
Gabrq, Ppid, Gm20696, Gpr17, Lrch2, Spart, Myh13, Mknk1, Larp6, Prrg3, Me3, Rgp1, Edf1, Tmed6, Lyzl4, Drc11, Hspb8, Pfdn6, Ergic2, Endog, Lrit2, Adgrg3, Fdx1, Cbx7, Smug1,
Elp3, Rabep2, Mydgf, Bcl9l, Ankzf1, Msgn1, Oas1f, Zmym5, Nipbl, Coasy, Gnai2, Fam167a, Tnfrsf23, Gpr141, Zdhhc15, Deptor, Ramp1, Iqcb1, Ydjc, Agtrap, Ei24, Abhd12, Sval3, Aurkaip1, Sltm,
Tmc4, Trav7-1, Trim12c, Nicn1, Pappa2, Dst, Gpatch4, Atp6v0d2, Gm20489, Ttc7b, Phf10, Ces3a, Trdv1, Mfap3, Ptges, B4galt2, Gnl3, Zfp386, Mier3, Wap, Alkbh1, Lyrm2, Ncald, Inhbc, Tomm22,
Pdgfb, Agpat5, Pphln1, Rbm22, Pex16, Cxcl13, Ncf4, Gucy1a1, Ube2o, Slc25a11, Fam222b, Med1, Anxa1, Rnf157, Ano4, Chkb, Sla2, Dna2, Crebl2, Oxtr, Wfdc3, Zfp280b, Me1, Golim4, Adcy1,
Itprid1, Tmem151a, Fam110d, Tagln3, Fthl17f, Cyp27b1, Wdr53, Gimap6, Havcr1, Tmem64, Hnrnpd, Zfp708, Lrriq3, Dlgap2, Cabp7, Ppp2r5a, Acad10, Duox1, Gm28047, Gpr179, Pisd, Cope, Vmn1r13, Spink8, Pkd1,
Klc2, Sh3bp4, Fam110b, Tnpo1, Marchf6, Ttll10, Fam168b, Vps53, Ndufa8, Muc15, Stam, Ufd1, Atp6ap2, Fam98c, Cox4i1, Slc5a10, Atpsckmt, Garnl3, Cstdc1, Grxcr2, Pcdh15, Cldn1, Pebp1, Igsf9b, Commd2,
Lamc1, Cabyr, Cryba4, Gfer, Rab32, Ramp2, Cep170b, Ncbp2, Gpr62, Eif2b1, Mfge8, Wfdc12, Clec2g, Crnkl1, Rab20, Dap, Cul1, Tdrd12, Pex11a, Hspb2, Vmn2r87, Qtrt1, Chrnb4, Calhm6, Vmn1r83,
Dmtf1, Vmn1r69, Cadm1, Zfp799, Trim16, Zbtb6, 4930583I09Rik, Txlng, P2ry13, Prdm11, Actrt3, Trip6, Uck2, Armc6, Prdx3, Cfap52, Pard6g, Npas4, Acer2, Cyb5d2, Spock1, Fdxr, Tas2r139, Polr3h, Rcan2,
Tmem256, Ube3c, Pgrmc1, Slc43a3, Etfbkmt, Sdr9c7, Eif3j2, Gcc1, Extl1, Cbx2, Clhc1, Lhfpl5, Grid1, Itgb7, Cpvl, Pcdhgb2, Tnfsf8, Rufy3, Tbca, Trim13, Mgat2, Sirt4, Hexd, Acot4, Rdh13,
Tasl2, Tatdn1, Rab27a, Cadps, Isy1, Or52m1, Castor1, Timeless, Def8, Tstd2, Nfyc, Cmtr1, Crnn, Naa40, Srsf10, Tmem247, Fam193a, Hs3st3a1, Rasa1, Chst8, Stk38l, Rbbp7, Taf1d, Igfbp2, Dcps,
Fank1, Svil, Chrnb2, Rnf8, Cyth1, Ubfd1, Sectm1b, Rnf168, Mospd2, Tmem72, Klhl25, Ccdc34, Pigv, Usb1, Arhgap5, Tmem222, Pprc1, Gatd3a, Slc2a10, Prr35, Nxnl2, Ss18l2, Rufy4, Gstm4, Rasl10a,
Mgst3, Gm527, Wwc1, Tmem170b, Lypd8l, Cmpk2, Cdc25b, Sh3gl3, Or5au1, Pid1, Cenps, Dnttip2, Cox16, Borcs8, Lrrc31, Vav1, Tnfrsf1a, Klhl15, Il24, Rab6b, Cpn2, 2310002L09Rik, Slc18b1, AI854703, Slc4a1ap,
Chn2, Asic5, Rnpc3, Il21r, Fetub, Nmnat3, Myc, Snrpf, 4933407L21Rik, Cbll1, Zfp280c, Ebf4, Zkscan1, Glt28d2, Klhdc8a, Nup133, Miip, Drc10, Txnl1, Fcrl2, Pskh1, Prpf40b, Prss43, Harbi1, Rac1,
Dnajc18, Rnf5, Psg17, Macc1, Dixdc1, Spata9, Rmnd5a, Gtf2h2, Nod2, Clpp, Kyat1, Gria3, Srbd1, Kcnh5, Nutf2, Ube2e2, Rgs8, Rrn3, P2ry12, Btnl2, Sardh, Zfp646, Krtap28-13, Khsrp, Ttc36,
Sirt6, Nectin1, Pcyt1a, Bahd1, Pigo, Ptgfrn, Cdk13, Usp54, Zmynd12, Prag1, Ranbp17, Ganc, I0C0044D17Rik, Spon2, Sema7a, Or6c76, Cdcp2, Sap30bp, Gtsf1, Lsm10, Ftmt, Slc31a2, Tanc2, Zp3r, Hipk1,
Cldn11, Or2t35, Il22ra1, Mpzl1, Kpna7, Cmtm2a, Rfx6, Wdsub1, Pask, 2010315B03Rik, Asb13, Eif2d, Ppm1h, Trav7-6, Acvr1c, Srsf3, C2cd5, Uxs1, Alk, Fbxw14, Gm21976, Mnx1, Ache, Kcnma1, Denr,
Abca4, Ly6e, Phf1, Tmtc1, Btbd1, Setd1b, Pik3ap1, C5ar2, Mab21l2, Zscan2, Eml4, Eva1a, A4gnt, Rabl2, Lrg1, Cers4, Habp4, Ffar2, Or5g29, Irgm2, Gtf2e2, Ggt6, Ska2, Obsl1, Csrnp2,
Or7a40, Nifk, Smim13, Fbrsl1, Nudcd1, Wfdc8, Entpd7, Atp6v1c2, Zfp712, Mia2, Sulf1, Acat2, 1700067P10Rik, Galr3, Slpi, Scd2, Nsf, Ptgir, B9d1, Pou2f2, Idh3g, Dnlz, Gpr3, Zfp111, B3gnt6,
Slc68a2, Ing1, Tsacc, Bmyc, Selenbp2, Cyren, Necab3, Rnf169, Coa4, Pacsin3, Lst1, Nabp1, Pdzd11, Mrm1, Pdxk, Egln1, Igkv8-30, Rexo4, Msi2, Serpinb10, Acvr2a, Zfx, Ramacl, Nrp1, Sema3a,
Dnajc13, Ptprr, Ifna14, Fchsd2, Smarcd1, Snrpb, Tfeb, Commd5, Sycp2l, Lancl2, Zfp655, Rap1b, Slc13a3, Qrich2, Jam3, Sbpl, Gm13889, Rgs14, Dbx2, Prl3a1, Idh1, Apc, Slc35e3, Zfp108, Tmem238,
Sgcz, Ap2a1, Pdia5, Vamp1, Gemin2, Met, Gdpd2, Calr4, Bacc1, Pgam5, Fam234a, Fuca2, Trim7, Vezt, Mtx2, Reep6, Kcne2, Ppt1, Wdr19, Xrcc5, Gpr119, Haus2, Micos13, Parvb, Clec4a4,
Sowahd, Cpt1c, Ldoc1, Etnppl, Mfsd2b, Vwa8, Gm37988, Irf7, Piezo2, Ism2, Bsph1, Zfp414, Glis1, Dhx33, Fam149b, Prrt3, Mgme1, Abcf1, Rnaseh1, Rassf3, Asah2, Irf2bp1, Adam8, Zscan5b, Prpf38b,
Ocln, Slco5a1, Ext1, Galnt18, Or5d35, Sele, Gabpb2, Clcnka, Ivd, Caskin2, Clip1, Tnni1, Chchd3, Kidins220, Gorasp2, Mdga2, Gfod1, Adgrf4, Adk, Mthfsl, Rps27l, Sft2d2, Tmie, N4bp1, Slc5a5,
Atp5pf, Or10j3b, Amhr2, Prrg2, Atp5mc2, Pacsin2, Or5t7, Hnrnpul1, Map3k6, 6330409D20Rik, Slc26a10, Fabp9, Tnfaip8l1, Trnau1ap, Smtnl2, Ttr, Vmn1r172, Oxsr1, Mme, H2-Q7, Dhx30, Gm10797, Aspdh, Traj32, Zfp82,
Ptpn22, Egfl7, Mettl24, Pklr, Slc45a4, Psmd4, Odf2, Tgds, Camk1, Ypel4, Pigt, Gm26620, Zfp418, Snx19, Tex15, Zbtb43, Tmem50a, Ldaf1, Tet2, Ints11, Cd53, Psd4, BC051019, Twist1, Phldb2,
Smpd3, Mcf2, Mobp, Htra1, 1700018B08Rik, Mc5r, Apon, Dbt, Slc13a2, Rgs7, Tex12, Mfhas1, Ripk4, Lrriq1, Actn4, Ttll13, Ccnt2, Atmin, Ccdc92b, Mesp1, Prdm12, Klf13, Kcnn1, Col9a3, Rpl36a,
Tln2, Cdk2ap2, Smyd5, Ets2, Zfp184, Mrps22, Or10j5, Slco3a1, Papola, Acadl, Grid2ip, Stx3, Vmn1r54, Polr3d, Mthfr, Rsrp1, Arrdc4, Cldn4, Eeig2, Or2h1, Cacna1s, Nkd2, Matn1, Ighv1-78, Eif2b5,
Uvssa, Abcg1, Paxx, Slc3a1, Rasgef1b, Shtn1, Cgn, Prodh2, Ism1, Gm3336, Elavl4, Adcy3, Polr2b, As3mt, Zer1, Chm, Hgf, Nipsnap3a, Vmn2r7, Cabp1, Otud6b, Ttll6, Pdp2, Xcr1, Btbd7,
Vwc2l, Kif2b, Tnni2, Vgll1, Camkk1, Cep20, Cd99l2, Gsto1, Aim2, Casc3, Sumo3, Zfhx2, Pofut4, Plcb4, A330017A19Rik, Tut4, Slc39a13, Slc39a3, Clec5a, 1700010B08Rik, Nedd9, Hpd, Aldh2, Naxe, Prkce,
4930556J24Rik, Tmem87b, Plec, Gm29427, Pgap4, Or10aa1, Or13c7b, Tradd, Camkmt, C5ar1, Pde4b, Dnajc17, Abca14, Xrn2, Cyb5r4, Zfp595, Or14j9, Dgcr6, Cmtm3, Rp1, Zp2, Siah1b, Ppp1r3g, Rps7, Mical3,
Mgat4e, Nkx2-3, Uaca, Sh3glb2, Spic, Inca1, Mrpl32, Arrdc1, Iqank1, Vmn2r93, Capn3, Fam184a, Nkiras2, Cspg4, Zfp503, Tlcd1, Gpd2, Gm11096, Maco1, Morn1, Amotl1, Gm28038, Zc3h12d, B3glct, Bace2,
Mup21, Or5al7, Dennd2a, Rbfox3, Tal1, Dmp1, Crmp1, Zc3h7b, Bcl2a1b, 1700001O22Rik, Fzd9, Noxred1, Vegfb, Klk1b5, 4932414N04Rik, Spry1, Hars2, Enpp3, Ensa, Polh, Itih3, Smagp, Slc7a6os, Cda, Gm29609,
Prss16, Zfp617, Tm6sf1, Fgfr1op2, Il34, Cd81, Krt28, Kif26b, Slc19a1, Peli2, Lrrc42, Pp2d1, Yes1, Capn2, AI606181, Enpp6, Wfdc2, Spns3, Gm20390, Bivm, Smc1a, Tob1, Gstm5, Cfap157, Slc16a8,
Nsa2, Foxl2, Mug1, Fam25a, Nelfcd, Irx1, Adamtsl1, Steap2, Dcaf13, Slc22a3, Spin4, Ints6, Dppa1, Ccer2, Tcerg1, Tm9sf1, Gm15517, Cldn10, Tent5c, Bend4, Krtap2-20, Nkapd1, Ccdc24, Rassf10, Plac8,
Ddx27, Lcorl, Rpl22l1, Oosp2, Gabra4, Ppargc1a, Crygs, Usp48, Fastk, Or51ag1, Tmem176b, Timp3, Nek2, Hdhd2, Zfp91, Bhlha15, Trmt10a, Ssh3, Or2f1, Enho, Cyp51, Wdr77, Ring1, Pcnt, Cdv3,
Kcna1, Or11m3, Fbxl5, Sh3pxd2a, Nol3, Myg1, Kif21a, Smarcal1, Fancl, Iqch, Mup11, Sun1, Brwd1, Ighv8-4, Gpr61, Plvap, Cbx4, Gstm2, Cfap46, Cenpx, Mbd4, Serpina3b, Zbtb32, Sema3b, Incenp,
Mrps18a, Ogfod2, Zfp944, Prlhr, Tmem168, A130051J06Rik, Slc25a36, Pdzph1, Tmem167, Gm3739, Zfp1001, Lrrc51, Nxph1, Itga3, Mctp2, Pcdh8, Syngr3, Grm6, Romo1, Il9r, Mpv17, Etv4, Srxn1, Narf, Oasl1,
Pradc1, Or52i2, Lrig2, Mtch2, Fut1, Cars2, Chst12, Lrrn4, Pcdhgb5, Egr3, Igsf11, Trmt6, Pak4, Ptger1, Nme9, Slc10a2, Nat8f3, Map4k5, Zfp236, Rufy2, Or4n5, Anp32b, Pdf, Erich5, Zfp946,
Myadm, Rtf2, Srm, Spaca7, Map2k6, Cep128, Tmem230, Slbp, Ociad1, Hccs, Greb1, Igsf6, Ugt1a5, Tcf24, Spata24, Slc34a1, Slc39a11, Or2a5, Tnnt3, Ccl8, Ppp4r4, Pex1, Hivep1, Tmem131l, Ankrd34c,
Irgm1, Tomm40l, Nceh1, Dctn1, Cd33, Lyset, Or5p81, Wtap, Gm21970, Efcab5, Zcchc14, Nphs2, Mif, Grin2a, Cfap100, Sack1h, Pin1, Cdc40, Traj57, Or2ag2b, Rnf123, Dcaf7, Ptpn1, Nlrp3, Rab7b,
Txnrd1, Srgap3, Chrd, Zfp963, Rhpn2, Lama5, Selenon, Trib2, Stx4a, Dhrs9, Lrtm1, Vmn1r42, Ak9, Plek, Ankk1, Serinc5, Arhgef4, Figla, 1700020A23Rik, Ubr4, Evi2a, Psma6, Rpl22, Fblim1, Prr3,
Ca5a, Galnt7, Platr25, Grm2, 2200002J24Rik, Fxr2, Mthfs, Kcmf1, Defb11, Ino80c, Gpm6b, Extl3, Gpaa1, Tnn, Asl, Sirpb1c, Tgm4, Prkcq, Dnah7b, Rilp, Grin2b, Eri3, Etv6, Tacc3, Polg,
Emx2, Emcn, Il10ra, Slc60a1, Abat, Zmynd11, Nsun7, Snrpd3, Gm14399, Flna, Hdac11, Nrg2, Fam217b, Ctxnd1, Crppa, Rplp2, Sema3g, Ralgapa2, Pkp4, Slco1a8, Zmat1, Chst13, Nip7, Arrb1, Stmn2,
Maneal, Tmem165, Gm867, Islr2, Dynap, Arl8b, Zbtb4, Zbtb35, Dkkl1, Cxcl17, Iars1, Fam8a1, Ankrd44, Glrp1, Frmpd1, Cd37, Dsn1, Krtap4-7, Kdsr, Sharpin, Timm9, Cd72, Hlf, Dscam, Hyls1,
Lsm14a, Tspan5, Or6k14, Gabrb2, Cep135, Gm10549, Cenpe, Pzp2, Sae1, Clcn3, Dynll1, Osgin1, Cog1, Kctd11, Tmprss6, Zfp664, Fhod1, Tex19.2, Zfp185, Rbpms, Gcnt4, Ptgs1, Gpr63, Naa15, Csgalnact1,
Cntnap1, Rsph3b, Sprtn, Add3, Stx11, Kcnmb3, Diaph1, Pde8a, Lsm3, Pcdhga10, Srrm4, Aplp1, Sar1b, Ern1, Ddx19a, Snw1, Gm21028, Spata2l, Cdc50a, Ss18, Icosl, Gm8369, Slc11a2, Fhl5, S100g,
Zdhhc23, Faim2, Rnf113a1, Mgarp, Resf1, Ergic1, Clec12a, Syngr2, Pramel6, Snrnp200, Zc4h2, Rps6kb1, Stpg3, Hspa1l, Cntd1, Tent5b, Dock6, Zscan30, Hdac6, Slc12a2, Aldoart2, Ddah2, Mrpl23, Trmu, Vmn2r2,
Hipk3, Zfp248, Ankrd17, Rsph1, Fbxo43, Cdc42ep5, Mapk3, Cyp2c70, Aanat, Clstn1, Ndc80, Slc43a2, Tmem200a, Rhoj, Sycp3, Hcrtr1, Cap2, Adgre5, Zfp62, Mob3a, Smdt1, Nacc1, Rab10, Gar1, Zfp626,
A730061H03Rik, Tmem209, Dydc1, Adamts13, Prss8, Lyrm4, Tbl1x, Usp9x, Unc13c, Zfp641, Psme2, Nek11, Pigf, Psmd13, Gm4791, Vgll3, Btbd8, 1700018F24Rik, Isoc2b, Mcam, Ift70a2, Drd2, Fgfr2, Plekhb1, Vbp1,
Serbp1, Zfp277, Vps29, Dpp9, Zyg11b, Pcsk4, Ttyh3, Tlcd3a, Smyd3, Fbxo17, Cep78, Rgs9bp, Ces1d, Ss18l1, Emc3, Polg2, Sowaha, Tpsg1, Tlk1, Synj1, Zfp706, Prep, Fkbp4, Nefl, Zfp260,
Gnas, Cbx1, Nup107, Ugt1a9, Cdh4, Polb, Ccdc71, Xlr, Arhgef2, Ubap2l, Fancd2, Tmub1, Gnai1, Gpr158, Fam32a, Cmah, Atxn7l3b, Defb30, Uba1, Hsp90b1, Riok1, Stx12, Zfp365, Hcn2, Eif5a2,
Ctnna3, Gm43720, Wfs1, 5930422O12Rik, Fam162b, Phyh, Trdj1, Mroh5, Zfyve26, Or1e21, Hdhd3, Snapc2, Ak1, Tnp1, Cnpy2, Pcnx2, Erln, Smad2, Tbpl2, Dgkg, Tbx1, Rpf2, Chst7, Zfp607b, Son,
Itpkc, Rab42, Bag4, Slfn2, Iglj2, Piezo1, Vmn2r3, Kcnj8, Blvra, Ttc16, Gal3st2, Lamb1, Pigz, Sap25, Rnf25, Tmed4, Nmur1, Oaz3, Gm10306, 3300002I08Rik, Aco2, Osbpl7, Fmr1, Spata31d1c, Dio3,
Gxylt1, Ncoa1, Hectd1, Xpo1, Gdpd1, Mical2, Trak1, Zmynd15, Prss42, Phospho1, Ylpm1, Ctnnd2, Nudt1, Senp6, Eif3g, Pcdhb17, Hnrnpul2, Gale, Gm17455, Rabl3, Pctp, Tfip11, Kmt5a, Hdac9, Slc25a35,
Gabrg2, Tmco2, Trmt10b, Rtn1, Pyy, Dscaml1, Acy3, Slc14a2, Bub1b, Pabir2, Sema6d, Heg1, Vnn3, Tst, Taar2, Rbm15, Gramd1a, Or10d5j, Tbxas1, Or4k51, Jpt2, Eva1b, Clpb, Ndufaf3, Cdk2ap1,
Cdk20, Zcchc10, Oxld1, Baalc, Anln, Ces1e, Cks2, Il22b, Gemin4, Agrp, Nab2, Tlr8, Pkdrej, Gpr157, Stx2, Trbv1, Pea15a, Misp3, Stx18, Lhfpl4, Rpl13a, Ccdc187, Gng2, Yae1d1, Anxa2r2,
Hey2, Pla2g5, Scaper, Rdh9, Slc25a45, D7Ertd443e, Zfp281, Gldn, Zfp998, Ipmk, Naip1, Dpp4, Ifi203, Slc16a5, Siglece, Ndufb2, Arrb2, Ush1c, Baiap3, Traj3, Or52ae7, Hoxa5, Tgm6, Eml6, St8sia6,
Dhx8, Rai2, Mtor, Alpk2, Polm, Ngf, Ca2, Zbbx, Tmem269, Gns, Kcna7, Vwa3b, Ltf, Gm21973, Aftph, Slc67a1, Gm17374, Gm43518, Il17rc, Pstpip1, Sh3bgrl, Yy2, Psmf1, Kiss1r, Armc2,
Arap3, Crtc3, Telo2, Tceanc2, Adtrp, Glipr1l2, Prok2, Lrrc24, Spock2, Prpf8, Aggf1, Rspo2, Gm20422, Pla2g4b, Mzf1, Atp8b2, Cd248, Foxg1, Avl9, Eif2b4, Tprg1, Fabp1, Heatr5a, Spryd4, Grik1,
Usp47, Serpina3g, Tent5a, Cops7b, Cdk17, Ankfy1, Pcdhgb1, Azin1, Defb1, Nt5c, Tsen15, Ndufc1, Cnnm4, Cfap144, Stau1, Uqcc5, Bcl2l10, Naga, E2f6, Mycbpap, Garem2, Zswim8, Sp7, Lrrc8a, Cox7c,
Clk3, Fam241a, Slitrk2, Katnal1, Spcs3, Slirp, Nxpe2, Helb, Oog4, Ccl5, Tomm40, Atxn7l2, A530064D06Rik, Luc7l3, Fzd8, Unc50, Zfp335, Erg, Tmem42, Myo18a, Naprt, Rtn4, Cyp4f14, Kif16b, Fndc3a,
Neb, Or5m11b, Taf9b, Otub2, Ddit3, B3galt9, Mmab, Bcl2l14, Zfp263, Fgr, Or8b44, Plaat5, Reep2, Wdr48, Dusp9, Sox6, Igfbp7, Tmem70, Clrn2, Ahcyl2, Aoc1l3, Eya4, Klf2, Trir, H4c1,
Erap1, Arhgap18, Tsc22d1, Kctd4, Fbxo32, Zkscan5, Bmp10, 1700013G24Rik, Glb1l3, Cd68, Zfp455, Nup155, Ssr4, Pth2r, Vtn, Cyp2g1, Epm2a, Plscr5, Adpgk, Gprin1, Pde8b, Thoc1, Pccb, Moxd2, Ube2v2,
Zfp948, Ppp3cb, Wasl, Pld5, Tdg, Tax1bp1, Csf3, BC024978, Celsr3, Sdf2l1, Cdkl5, H2ac6, Hnf1b, Cactin, Snd1, Slf2, Slc22a16, Retsat, Msra, Taar7f, Cacna2d4, Insl6, Tpo, Prn, Anks4b,
Tcl1b2, H2ac21, Adgrb3, Swsap1, Or8a1b, Cetn1, Zfp763, Maip1, C1qtnf5, Adat1, Ptpn7, Nnt, Msl3, Cdip1, Scamp5, Ung, Zfp943, Abtb2, Cebpz, Esyt2, Mrpl30, Gm11175, Camk2d, Pofut2, Adck5,
Arhgef6, Rpn2, Supt16, Cybc1, Dpy19l3, Cwh43, Dhcr24, Kcna6, Mab21l3, Zscan25, Unc5a, Pate14, H2-M9, Tmem132b, Bnc2, Muc17, Cyp26b1, Srd5a3, Rras2, Cc2d1b, Pitpna, Prrt1, Stk10, Efhc2, Abhd13,
Ninj2, Rbm33, Or5d16, Nol12, Jchain, Uggt2, Fga, Arhgdia, Gbe1, Aire, Rtp4, Ccdc121, Spata25, Ifi44l, Knop1, Slc1a3, Tbc1d2, Rnf144b, RP23-233O1.1, H2ac13, Sspn, Epha2, Adgrf3, Zfp957, Ssna1,
Xrra1, Syn3, Mark3, Commd7, Olr1, Nudt12, Nup205, Zfp456, Cd28, Shank1, Fam186b, Lrpap1, Camp, Ncam2, Rarb, Ido1, Hspb1, Kcnn3, Tfcp2l1, Acp6, Map2k7, Coq9, Cryl1, Mark2, Stpg4,
Tjp2, Pls1, Psmd7, Ppm1k, Gmfg, D330020A13Rik, Lifr, Panx3, Mfn1, Prl7a1, Traj21, Tada3, Katnb1, Gpx4, Krt23, Rcl1, Snapc4, Or10a5, Timp2, Rab39a, BC048562, Moap1, Klhl6, Gm27027, Tshz2,
Il13ra2, Zbtb24, Lime1, Phf20l1, Cyp21a1, Atp5f1e, Acnat1, Afap1l1, Endov, Olfm2, Tbcd, Hycc2, Fndc8, Nckap5l, Trpm5, Trpc4ap, Cxcl5, Tmem184b, Acp3, Ighv1-42, Or5b95, Fam161b, Nherf2, Aunip, Axl,
Wnt4, Zfp760, Dok1, Grtp1, Atp2b2, Mrpl37, Usp43, Fez1, Comp, A630023A22Rik, Sdk1, Klk1b16, Usp33, Tcea3, Paqr4, Or14a257, Gldc, Prss37, Gstm6, Marchf3, Akap9, Dlat, Tmem274, Ndufa13, Gm10840,
Pcdhgc3, Actr8, Tfap2b, Ly6c1, Mbd5, Zfp46, Fez2, Herc3, H2bc3, Nfkbia, Sgsh, Igtp, Esp6, Ctps2, Trav3-4, Rfc3, Gm17332, Vasp, Tm7sf2, Fcgrt, Ubxn1, Zfp583, Cpz, Ascc1, Tbl3,
Slc35e2, Dmpk, Crocc, Cd82, Exosc10, Ddx18, Nbeal2, Bmp7, Taf11, Cd244a, Tesl1, Ciao3, Bpifb1, Eme2, Casp14, Slc12a6, Gna11, H2-M2, Dph5, Slc26a1, Magel2, Rnf113a2, Gnb1, Ints14, Yju2,
Meis3, Zmiz1, F8, Tmem14a, Dll4, Pkn2, Caprin1, Megf10, Fut2, Trgv2, Fam53a, Cd38, Trbj1-5, Rgs7bp, Mitf, Bscl2, Sapcd1, Chmp1a, Pigp, Dnajc11, Phxr2, Slc10a4-ps, C2cd4a, 3110070M22Rik, Cfap53,
Unc119b, Tcf7, Crhr1, Gm20449, Mon2, Khdc4, 1700013H16Rik, Slc9a2, Klhdc9, Hoxa9, Neu4, Camk2n2, Serpinb9c, Sectm1a, Cyp2ab1, Klrb1b, Ahdc1, Vgll2, Sf3b3, Tdo2, Gm9958, Llgl1, Tsku, Tomm7, Or51s1,
Cacnb2, Rhox1, Opn3, Gm10944, Gucy1b1, Traf4, Plcl2, Crocc2, Ano5, Ap2b1, Fam78b, Angptl1, Gnpnat1, Nanos1, Clic5, Ifi205, Pigc, Hbegf, Spef2, Vmn2r118, Tent2, Ms4a5, Polrmt, Pik3cg, Angptl8,
Slc44a2, Stn1, Smok2a, Map3k12, P2ry10b, Slc4a7, Tmem120b, Pgap6, Clca3a1, Mib1, Or2y1, Frk, Flii, Fbxo9, Get3, Or2ah1, Zdhhc4, Inava, Fcf1, Klhl18, Ccm2l, Or2aa1, Triobp, Gng5, Rhbdl2,
Slc9a6, Pdcd5, Moxd1, Spint2, Trappc10, Jmjd6, Slc17a1, Cnih4, Stxbp1, Ift27, Ndufa7, Phyhip, Trim17, Htr6, Oit3, Ahrr, Fyb2, Fibin, Zc3h3, Atoh1, Tent4b, 2700049A03Rik, Ackr1, Disp2, Exoc7,
Gpr37l1, Rad51d, Olfml3, Sel1l2, Hoxa4, Tigd3, Lypd6b, Sox8, Atxn1, Lrp2bp, Notch3, Pepd, Abcg2, 4930558K02Rik, Recql4, Rnf115, Or13p10, Cdk6, Cntn4, Zfp780b, Grip2, Cep290, Gucy1b2, Clspn, Rpgrip1,
Or4f57, Gm28845, Herpud2, Zranb3, Dffa, Cilk1, Ggact, Pate10, Lrrc74b, Ly6g5b, Ednra, Cdh10, Tmem223, Spsb2, Tssk4, Slfn1, Arl16, Creb3l2, Cacng5, Glb1l, Evi5l, Btbd6, Tapbp, Ccdc137, 3110001I22Rik,
Nqo2, Cyba, Xrn1, Dnai7, Igkj4, Hdx, Ark2n, Otulin, Atp23, Mrpl36, Napg, Wdr26, Rpl8, Alpi, Ighv7-2, Cd83, Crls1, Unc80, Scg2, Noazfp, Zc3h13, Bbip1, Tnip2, Krtap5-5, Syt13,
Kdm2b, Nbdy, Tmem52, Larp7-ps, Ero1b, Abcb5, Cep63, Rhcg, Ythdf3, Zpld2, Cyp20a1, Hes1, Ank1, Pcdhb16, Sh3tc1, Cox7a2, Frg1, Vat1l, Coq3, Tcea2, Col9a1, Dnaaf5, Hif3a, Ezh1, Pja1,
Gm10985, Gpr132, Ly86, Mogs, Hyi, Mettl16, Otx1, Rfx7, Nudt6, Zbtb3, Xrcc1, Zfp593, Pramel12, Bcap31, Eci3, Apba3, Ighv1-43, Dhx37, Pacs1, Fam209, Acadvl, Rplp1, Tfe3, Chd5, Ajuba,
Yif1a, Fam120b, Smc5, Zfp367, Pgm1, Pygl, Raver1, Slc30a5, Slc7a3, Ces1a, Gramd4, Ypel1, Bhlhe41, Ostc, Pcdhb5, Cplx3, Terf2, Dynll2, Dhx35, Or2f2, Gorab, Rbms2, Or3a1d, Sncg, Slc25a4,
Abca13, Cnmd, Hapln2, Bmpr1b, Bpifb5, Zfand2a, Vmn2r105, Wdr17, Ifitm6, Tmem192, Stk35, Plce1, Irag2, Gpc1, Clec4d, Atosa, Cwf19l1, Slc25a43, Myl2, Ighv5-9, Ighv2-6, Gm10447, Bicd2, Adamts3, Filip1l,
Serpinb12, Akr1b10, Igkv3-9, Saal1, Hacd4, Stag3, Samhd1, Nlgn2, Trim62, Med21, Adamts9, Axin2, Ttc39c, Mpst, Kdm5b, Tap1, Dqx1, Icam1, Mrpl10, Polr2e, Tkt, Gm10654, Lamp1, Stradb, Rptor,
Nek7, Pnisr, Plekha3, Apobec2, Zfp61, Ccdc8, Mdm4, Baz2b, Cadm3, Vegfd, B3galt2, Or5t15, Nr1d1, Pot1a, Nme8, H1f2, Kit, Agbl5, Traj24, Arrdc2, Asap3, Tac4, Agmo, Tas2r120, Dtnbp1,
Yif1b, Ankrd35, Slitrk4, Dnah1, Rfc5, Mindy2, Ifrd2, Ccbe1, Meiosin, Ahnak, Col25a1, Tbpl1, Atxn2, Hlcs, Hnrnpk, Trappc5, Klf17, Gal3st3, Vmn1r84, Fam111a, Exoc3, Ola1, Klrk1, Gbp4, Sema3f,
Plxna1, Slc35f1, 1700012B07Rik, Ccndbp1, Snorc, Midn, Nlrp9c, Ccdc3, Phkb, Zng1, Oas1a, Xlr3c, Ogt, Cdca4, Psmb7, Per1, Sptbn1, Ephx2, Arhgap28, Pramel13, Nsg2, Slc28a1, Vmn1r4, Ppil2, Ift57,
Gnat3, Mup3, Or4a69, Lpl, Pnma1, Dph2, Hs6st2, Gdf3, Slc24a4, Chil4, Septin8, Ntsr2, Ccdc9b, Psmd5, Snurf, Traf6, Trbv31, Rps19, Zfp512, Mdh1, Nfasc, 1700010I14Rik, Cnst, Clcn1, Ccdc92,
Plgrkt, Dnaaf3, Ky, Fbxl20, Cdh7, Fbxl4, Apbb2, Babam2, Cimip5, Blnk, Klhl10, Tmem11, Pfdn5, Cdhr18, Pdk4, Tas1r1, Tmco1, Ing3, AA986860, Gtpbp6, Poc1b, Cacng4, Slc35f3, Slc38a11, Col26a1,
Ttn, Cd2bp2, Usf2, Pfn3, Ypel2, Ints9, Atp5mj, Ifit1bl1, Nub1, Pitpnc1, Gpr180, Rpl7l1, Atp6v1h, Or51a6, Ticam1, Slc5a7, Tnfsf11, Cmya5, Yars1, Rag1, Npdc1, Spx, Got1, Yeats2, Tmem271rt,
Commd3, Atp6v1f, A730071L15Rik, Rnf19b, Ak5, Btbd19, Rps6ka3, Ninj1, Ice1, Rpia, Lactb, Ppp4c, Hecw1, E2f4, Tsga10ip, Xab2, Kbtbd8, Zfp747l1, Hyal1, Ifih1, Tex16, Gm10300, Rpl21, Fbxo34, Vdr,
Ptprn2, Foxd1, Trappc2l, Kif20a, Plekhf1, Pitrm1, Or4c106, Ddit4l, Qrich1, Wars1, Eif3k, Kdf1, Tinagl1, Dnali1, Lrrc59, 1810010H24Rik, Rfxap, Tmem238l, Pum1, Ctla4, Hnrnpl, Ubald1, Nipal4, Pou2f1, Dok6,
Plac1, Zfp580, Ano10, Crybb3, Mtg1, Erbb3, Otof, Tyms, Nudt5, Brcc3, Trappc14, Ncoa2, Abhd11, Stxbp5, 4930595D18Rik, Rnaset2b, Kcng1, Dvl1, Btf3, Dusp13, Sfta2, Cog3, Spag4, Tnfrsf4, Ndufa3,
Hnrnpa0, Slc6a4, Pik3c2a, Kif24, Lipa, Kif4, Htra3, Rpp25, Rc3h1, Ptprk, Map4k1, Rph3a, Mgat4b, Mpg, Capn10, Med6, Sack1f, Nlrp9b, Phlpp1, Stx8, Uchl4, Scrn2, Optn, Krt1, Msh5,
Zc3h6, Ddn, Il18, Trp53inp2, Zfp407, Slc36a2, Gm6020, Usp6nl, Neurog3, Gm28557, Ppp2r2d, Dnah11, Tspyl4, Xpo5, Nde1, Thada, Pcdha5, Slc6a16, Scn4b, Mettl2, Nherf1, Lilra5, Aoc1, Wfdc9, Mrc1,
Trem3, Mt2, Bloc1s4, Rhox13, Ctnnd1, Nadk, P4hb, Cltb, Gata1, Or7e165, Ly6g5c, Lrp12, Calcoco2, Ptk2b, Tet3, Klri2, Gm9922, Fcamr, Rims3, Ddi2, Ly6m, Abcc10, Rwdd2a, Adamts2, Zfp759,
Hnrnpa1, Mapk8ip1, Cul7, Tbc1d9, Pcm1, Hykk, Ly6h, Esp8, Klhl36, Odf4, Derl3, Tpst1, Ly75, Npy2r, Cul3, Amt, Odad3, Gzmm, Phgdh, Nog, Crkl, Ear14, Lrmda, Snapc5, Anxa7,
Rnf212, Slc39a2, Relt, Mcm3ap, Syne3, Myocos, Trnp1, Gcc2, L3mbtl2, Fam151a, Pde1c, Osbp, Ighv11-2, Trpm3, Cyp17a1, Siglec1, Psma3, Lgi4, Mrgprb2, Pofut1, 2610028H24Rik, Gpkow, Uxt, Gm6408, Rgcc,
B3gnt7, Kcnj11, Xrcc4, Ighv2-6-8, Ceacam1, Ephb2, Zcrb1, Ttk, Coa6, Psors1c2, Zfp30, Or6c66b, Daw1, Birc5, Dync1i2, Alppl2, Pif1, Fads1, Galnt10, Il36a, Pck1, Pcdhga6, Acadm, Synm, Pkd2,
Gm26965, Cxcl15, Eif1, Tulp3, Ndufs5, Pth1r, P2rx1, Prl7a2, Fam110a, Fes, Ear10, Gmppb, Wrap73, Aaas, Auh, Tardbp, Olfm3, Or5b21, Iglv3, Zfp229, Krtap2-22, Ctss, Alox5, Rccd1, Gm3411,
Gm8127, Naca, 4931429L15Rik, Elk1, Pitpnb, Or5b102, Opa3, Cr2, Alyref2, Ppp2r3a, Coprs, Nme5, Dpys, Zfp37, Dnah14, Fkbpl, Fkbp2, Tmem121b, Ubl3, Pcdhb22, Slc26a7, Alx1, Or9s15, Dck, Pcdhb21,
Slc46a1, Srp68, Scaf11, Tmem267, Ksr1, Mrtfa, Cbr2, Cabp4, Naip6, Msantd2, Cacna1h, Mta2, Ear1, Etfdh, Ptcd1, Gm11084, Krtap21-1, Psip1, Btd, Ticrr, Ccdc180, Tnfsf14, Ube2r2, Krt72, Rbbp8,
Cdk11b, Tmem198, Zfp69, Patj, Ggnbp2, Pts, Acsbg1, Kcnb1, Mlana, Rrp9, Nlrp1b, Dus3l, Cep44, Cxxc4, Cldn5, Trp53bp2, Tepsin, Dbx1, Cckbr, Rusc2, Or9e1, Xpot, Eogt, Pyurf, Or13j1,
Ctla2a, Khdc1a, Gm5105, Stk32a, Zbtb5, Slc35d2, Ddx55, P4ha1, Ptp4a3, Gpi1, Cpne4, Gp9, Mmrn2, Evx1, Sbp, Rnf114, Zfp629, Cggbp1, Mphosph6, Zfp936, Baiap2l2, Timm29, Clptm1, Arhgap44, Rgs19,
Arhgap9, Ermardl2, Senp8, Smn1, Alox12b, Xirp2, Utp6, Hsph1, F13a1, Bcas3, Itgad, 4933427D06Rik, Cbfb, Zfp420, Mfsd11, Or12e10, Bclaf1, Calhm1, Egln2, Agap3, 4930579F01Rik, Or1r1, Katnal2, Tspan32, Ccdc22,
Cd36, Spef1l, Slc47a2, Tbc1d15, Gfpt2, Prss50, Naaladl1, 4930408O17Rik, Myh7, Abca16, Tmem107, Gm43552, Srrt, Eef1e1, Ago4, Wipi2, Fdx2, Rbm12, Fbp1, Dmbx1, Enpp2, 1500011B03Rik, Pilrb1, Dlg3, Ptgs2,
Bcan, Nrep, Sp110, Cers6, Esd, Hoxd4, Zkscan2, Cage1, Cstdc6, Taf1, Igkv2-112, Mroh1, Hs3st3b1, Cwc22, Mrgpra3, St7, Per2, Eepd1, Fhip2a, Zfp114, Zdhhc9, Sdhc, Lnx1, Dpy19l1, Zfp384,
Nampt, Ttll5, Krt4, Dnajc28, B3gat3, Atg4c, Parg, Cttnbp2nl, Sorcs1, Gask1a, Lix1l, Asb7, Nme4, Ebf2, Dusp4, Ighv1-71, Or4c29, Tyw3, Ghdc, Utp23, Seh1l, Rabggtb, Lamtor3, Cdh22, Sipa1l3,
Wdr81, Nr1i3, Htatsf1, Gm10718, Rnd2, Cwc15, Kdm1b, Mettl8, Smco1, F5, Vrtn, Wdr83, Pnpla8, Meis1, Phf11b, Zfp709, N4bp2l1, Ipo7, Naa25, Rpl10a, Abo, Sec23b, Nat1, Svopl, Zfp1,
Tmsb15a, Katnbl1, Cyp2w1, Topors, Wdr73, Izumo1, Yaf2, Plekhg6, Col4a5, Gm10974, Atp6v1e1, Rnase10, Zfp345, Zfp385a, Tab3, Trbv17, Il2ra, 2310061I04Rik, Lcn11, Skp2, Zfp748, Pcgf5, Glmp, Ykt6, Daam1,
Sbk2, Klrg2, Ak7, Treml6, Zfp322a, Ces4a, Stard3, Myb, Galk2, Kcnk2, 9130213A22Rik, Klhl29, Irf2, Skil, Snx18, Dcaf12l1, Sec62, 1700029H14Rik, Ppp1cc, Luzp4, Pafah1b3, E030030I06Rik, Stk17b, Fkbp14, Plekhj1,
H2ac25, Zfp566, Ackr4, Atp5if1, Raf1, Rhbdf1, Serpina16, Nanos3, Hspa4, Zcchc3, Bcl2l15, Sack1d, Setbp1, Ocel1, Tatdn2, Adgrg2, H2-DMb1, Sp9, Gm17535, Ccny, Nmu, Otop1, Sim2, Zswim7, Cldn34c4,
Gm17622, Gltd3, Gm26602, Rasd2, Fzr1, Chil3, Gm5111, Cd3g, Celf3, Rec8, Tmem219, Lmf1, Plcxd1, St3gal2, Eif2ak1, Il10, Traj39, Ammecr1, Sycn, Epo, Ecd, Ccser2, Grpr, Rogdi, Alkbh8,
Fastkd2, Stat5b, Rif1, Slc66a3, Rcbtb2, Sgo2, St8sia4, Mtr, Acot7, Kcnd1, Dnaaf4, Mbtps2, Glb1, Ms4a7, Nudt15, Myo19, Nbea, Zfp532, Rin2, H1f0, Wwox, Phgr1, Traj47, Cwc27, Hdhd5,
Wdr3, Uqcrfs1, Rtn3, Azi2, Mpp4, F8a, Rbmx, Alg11, Dolpp1, Zbtb26, St3gal1, Srp14, Gnl1, Usp29, Ggnbp1, Ppp1r3b, Eif4ebp2, Sema4a, Ppef2, Taf13, Elf2, Myom2, Lingo1, Cdipt, Cux2,
Traj56, Nkrf, Tpgs2, BB014433, Sh3kbp1, Tead2, Or8b12, Msantd1, B4galnt1, Gpr87, Ldlrap1, Col13a1, Rbbp9, Cyp2u1, Ubash3a, Mgrn1, Cacna1f, Dmc1, Lrrc75a, Kynu, Rad18, Vmn1r34, Htr3b, Traj35, Ucp1,
Zfp58, Rpl26, Thtpa, Gusb, Acsf3, Tcam1, Ang6, Lactb2, Osbpl5, Tubb2a, Insig2, Dusp26, E2f1, Slc2a5, Igbp1, 4930544L04Rik, 1700025C18Rik, Smap2, Wscd2, Huwe1, Ddx54, Gm8247, Abcc5, Ptdss2, Gpr156,
Abcf2, Gpr146, Sptbn2, Slc9d1, Scgb1b24, 4921524L21Rik, Ttc1, Vmn1r44, Pgd, Pdia3, Tnni3k, Gm10392, Eif3b, Bub3, Rpl4, Coch, D3Ertd751e, Dcaf10, Synpo, Zmat5, Klrb1a, Hspa14, Tmem67, Or6a2, Tceal8,
Gtf2h5, Ntng1, Acbd7, Mcm3, Vgll4, Pih1d2, Pcolce2, Ralgapb, Tas2r138, Wfikkn1, Hcrt, Sec61bl, Mucl3, Prss23, Rbm10, Tcf15, Rnf128, Phf13, Acacb, Retnla, Bag1, Rhot1, Hoxa10, Zc3h14, Zfp346,
Dpysl2, Cacng1, Or5ac25, Hsf1, 1700020N01Rik, Kctd18, Psme4, Purb, Or5h17, Oxsm, Or2d4, Gm44501, Clcf1, Zcchc18, Rab5b, Lrba, Ikzf2, Erp29, Gfap, Prpf31, Gzmk, Efna3, Or6c69, Itprip, Cdrt4,
Nim1k, Agl, Polr3f, Tmprss13, Anapc2, Rnase1, Mmd2, Myo3b, Tmem240, Ano7, Pogz, Derpc, Plcd1, Mmd, Abcd4, Sec31a, Klf16, Il3ra, Kat2b, Calb1, Vcf2, Zfp691, Rasgrf1, Wdr12, Or10x1,
Abcd1, Prc1, Fbxo44, Dpp10, Ankrd34a, Xrcc3, Dnajc16, Tmem259, Scgb2b26, Prkcsh, Gm12185, Mgat3, Hmces, Heatr9, Mtrf1l, D030025P21Rik, Marco, Rab3d, Eps8l3, Rtl8b, Or5p78, Nxf1, Mterf1a, Per3, Nfia,
Mynn, Insc, Hsd3b5, Gpr150, Pate1, Mrpl3, Krtap22-2, Amh, Snap47, Setd5, Abca1, Pnma8b, Hdgfl1, Nr2f6, 2410137M14Rik, Lta4h, Dcun1d3, Rdh11, Tek, Prss36, Slc33a1, Atad2b, Ddr1, Ccdc33, Vps51,
Lypd6, Zfand4, Gcnt7, Hoatz, Slc38a9, Neurl1a, Zfp609, Grin3a, Scn1b, Tfrc, Gm10715, Abcb4, Gabbr2, Ifrd1, Ctnnb1, Rxfp2, Cetn2, Hilpda, Kctd15, Dhx58, Mindy3, Eif4ebp3, Vmn1r12, Tmem255a, Ttc5,
Ccdc18, Lpar6, Trbv12-2, Pdcd6ip, Cst7, Exosc2, Mrpl13, Sugp1, Il27ra, Mturn, 1810062G17Rik, Rexo2, Or5w12, Zfp953, Vtcn1, Foxo3, 1700034E13Rik, Tspan13, Xntrpc, Fgfr4, Tmem160, Fgf6, Wnt7b, Galm, Lce1j,
Traf3ip2, Prelid2, Zbtb18, Ctnna1, Psmb4, Chic2, Serpina3n, Klf8, Ccni, Krtap4-16, Gucy2g, Tmem26, Ptrh2, Sox11, Cyp4f15, Rab11fip1, Hlx, Polr1h, Gm10837, Lrrc25, Epb42, Lipc, Insyn1, Sox10, Pdss2,
Prdm6, Capn1, Zfp579, Nom1, Slc35d3, Actr3b, Clic6, Gal3st2c, Plpp7, Sh2b1, Snu13, Slc22a20, Mgll, Ptpn5, Haao, Chrm3, Tuba8, Taz, Mtss2, Hoxc12, Sdad1, Gm9776, Psmc3, Tmem214, Micu1,
Kif3c, Rtl1, Zfp622, Gfra1, Dhx57, Lzts3, Zfp366, Jakmip3, Mapk1ip1, Ddx6, Samm50, Pkd2l2, Cryzl2, Dpm3, Lypd9, Nxph4, Tlcd3b, Pla2g2e, Saysd1, Rnf112, Rasl11a, Hs6st1, Itm2c, Apoc2, Prl8a9,
Psmd14, Fam234b, Wdhd1, Hsd17b12, Arhgap40, Zfp141, Atp8a2, E130208F15Rik, Kank4, Trav12-2, G6pc1, Mis18bp1, Ankrd55, Cept1, Hectd3, Epc1, Nrxn2, Acoxl, Cdk5r2, Serhl, Endou, Etnk1, Naa35, Tmed5, Il4ra,
Airim, Fech, Ttc9c, Higd2a, Grifin, Carnmt1, Klhl3, Ncbp2as2, Ints1, Fmo2, Igll1, Ythdc2, 1700109H08Rik, Ebag9, Ice2, Scgb1a1, Atp5me, Or10d3, Irf4, Gm4861, Nptx2, Ran, Wdr1, Kif26a, Zswim4,
Or2aj5, Nfib, Bbox1, Aimp1, Leng9, Adamtsl2, Aamp, Htr2b, Lrrc75b, Pura, Serpinb1c, Lbhd2, Lipe, Cep43, Asap2, Muc1, Chi3l1, Lin9, Esco2, Zfp90, Zbtb38, Or6b13, Esx1, Ccdc174, Gbp10,
Phb1, Plin1, Nrm, Clta, Mrpl24, Spn, Plscr1, Slc44a1, Zfp105, Itgb3bp, Zfp26, Cdiptos, Gpr82, Prss54, Tex261, Fbf1, Celf6, Rln1, Gm525, Lrrc37a, Kdm6b, Slc25a25, Sec24d, Fgf9, Raver2,
Il33, Pip5k1c, Fam187b, Tbc1d10c, Galc, Drg1, Lmbr1l, Kpna1, Or6c5, Rtn4rl2, Atg4a-ps, Arl8a, Mfap1b, Aqp11, Rnf13, Dusp18, Tagln2, Scgb2b3, Hrct1, Jag1, Cited2, Myh15, Nkx2-4, Atm, Pacs2,
Cygb, Zfp458, Psph, Stk36, Slc9b1, H2bc22, Carns1, Apela, Igfals, Ndufb4, Wdr54, Or4a74, Pik3r1, Mamstr, Gabre, Noa1, Tafa1, Omg, Adamtsl3, Rps3a1, Ruvbl1, Dennd4a, Hoxa2, Timm10, Plxnb3,
Arl6ip6, Naglu, Isg15, Noxo1, Zfp865, Sucnr1, Sec16a, Prrx2, Col6a4, Akap10, Ifna7, Tspyl5, Csn1s1, Dthd1, Galntl5, Zfp51, Emc1, Zc3h4, Adra1a, Morf4l2, Polr1a, Tcaf2, Pknox1, Orm2, Mmut
